Glycogen storage disease due to glycogen branching enzyme deficiency, congenital neuromuscular form
Homo sapiens, Orphanet rare diseases and associated genes

Identifier: ORPHA:308670
Parent terms: is a Glycogen storage disease due to glycogen branching enzyme deficiency

Associated genes (1):
- GBE1 (1,4-alpha-glucan branching enzyme 1): disease-causing germline mutation(s)
